Gene set: GOBP_MAINTENANCE_OF_SYNAPSE_STRUCTURE
Species: Mus musculus
Database: MSigDB 2026.2.Mm, GO biological process
Description: maintenance of synapse structure
Exact source: GO:0099558

Members (59):
- Adgrb3 (adhesion G protein-coupled receptor B3)
- Adgrl3 (adhesion G protein-coupled receptor L3)
- Appl1 (adaptor protein, phosphotyrosine interaction, PH domain and leucine zipper containing 1)
- Arf6 (ARF GTPase 6)
- Bsn (bassoon)
- C1ql1 (complement component 1, q subcomponent-like 1)
- C1ql2 (complement component 1, q subcomponent-like 2)
- C1ql3 (C1q-like 3)
- C1ql4 (complement component 1, q subcomponent-like 4)
- C1qtnf3 (C1q and tumor necrosis factor related protein 3)
- Cadm1 (cell adhesion molecule 1)
- Cbln1 (cerebellin 1 precursor protein)
- Cbln2 (cerebellin 2 precursor protein)
- Cbln3 (cerebellin 3 precursor protein)
- Cbln4 (cerebellin 4 precursor protein)
- Cntnap2 (contactin associated protein-like 2)
- Csmd2 (CUB and Sushi multiple domains 2)
- Ctbp2 (C-terminal binding protein 2)
- Ctnnd2 (catenin delta 2)
- Dgkz (diacylglycerol kinase zeta)
- Dipk1c (divergent protein kinase domain 1C)
- Dlg1 (discs large MAGUK scaffold protein 1)
- Dlg2 (discs large MAGUK scaffold protein 2)
- Dlg3 (discs large MAGUK scaffold protein 3)
- Dlg4 (discs large MAGUK scaffold protein 4)
- Dlgap1 (DLG associated protein 1)
- Erc1 (ELKS/RAB6-interacting/CAST family member 1)
- Erc2 (ELKS/RAB6-interacting/CAST family member 2)
- Git1 (GIT ArfGAP 1)
- Grn (granulin)
- Hspa8 (heat shock protein family A (Hsp70) member 8)
- Itgb1 (integrin beta 1 (fibronectin receptor beta))
- Itgb3 (integrin beta 3)
- L1cam (L1 cell adhesion molecule)
- Magi2 (membrane associated guanylate kinase, WW and PDZ domain containing 2)
- Mpp2 (membrane protein, palmitoylated 2 (MAGUK p55 subfamily member 2))
- Nlgn1 (neuroligin 1)
- Nrxn1 (neurexin I)
- Ophn1 (oligophrenin 1)
- Pclo (piccolo (presynaptic cytomatrix protein))
- Plxna4 (plexin A4)
- Ppfia2 (protein tyrosine phosphatase, receptor type, f polypeptide (PTPRF), interacting protein (liprin), alpha 2)
- Prickle1 (prickle planar cell polarity protein 1)
- Prickle2 (prickle planar cell polarity protein 2)
- Psd (pleckstrin and Sec7 domain containing)
- Rab3a (RAB3A, member RAS oncogene family)
- Rapsn (receptor-associated protein of the synapse)
- Rimbp2 (RIMS binding protein 2)
- Rims1 (regulating synaptic membrane exocytosis 1)
- Rims2 (regulating synaptic membrane exocytosis 2)
- Rims3 (regulating synaptic membrane exocytosis 3)
- Sdf4 (stromal cell derived factor 4)
- Sema3a (sema domain, immunoglobulin domain (Ig), short basic domain, secreted, (semaphorin) 3A)
- Shank1 (SH3 and multiple ankyrin repeat domains 1)
- Shank2 (SH3 and multiple ankyrin repeat domains 2)
- Shank3 (SH3 and multiple ankyrin repeat domains 3)
- Sort1 (sortilin 1)
- Syngap1 (synaptic Ras GTPase activating protein 1 homolog (rat))
- Tanc2 (tetratricopeptide repeat, ankyrin repeat and coiled-coil containing 2)
